GOBP_REGULATION_OF_ALPHA_BETA_T_CELL_DIFFERENTIATION
Homo sapiens, MSigDB 2026.2.Hs, GO biological process

regulation of alpha-beta T cell differentiation

Exact source: GO:0046637

Members (66):
ANXA1, AP3B1, ASCL2, BATF, BRD2, BRD4, CBFB, CCL19, CD69, CD80, CD86, EP300, FOXP3, GLI3, GPR65, HLA-DRA, HLA-DRB1, HMGB1, IHH, IL12B, IL12RB1, IL18, IL2, IL23A, IL23R,
IL27, IRF4, JAK3, JUNB, KCNK18, KLHL25, LGALS1, LILRB4, LOXL3, MALT1, MIR21, NCKAP1L, NFKBID, NFKBIZ, NKAP, NLRP3, OPA1, PNP, PRDM1, PRKCZ, RARA, RC3H1, RC3H2, RHOA, RUNX1,
RUNX3, SH3RF1, SHH, SLC4A2, SMAD7, SOCS1, SOCS5, STAT5A, TBX21, TGFBR2, TNFSF18, TNFSF4, ZBTB16, ZBTB7B, ZC3H12A, ZNF683
